# calcium export from the mitochondrion

Organism: Mus musculus
Source: Gene Ontology annotations
Aspect: biological process
Evidence codes: IBA biological aspect of ancestor; IDA direct assay; IEA electronic annotation; IMP mutant phenotype; ISO sequence orthology; ISS sequence or structural similarity

A process in which a calcium ion (Ca2+) is transported out of the mitochondrial matrix, and into the cytosol.

Genes annotated directly (4):
- Ghitm (growth hormone inducible transmembrane protein): involved in, ISS; IBA; IEA; ISO
- Letm1 (leucine zipper-EF-hand containing transmembrane protein 1): involved in, IMP PMID:23716663; IDA PMID:27669901; IEA; ISO
- Slc8b1 (solute carrier family 8 (sodium/lithium/calcium exchanger), member B1): involved in, IMP PMID:24067497; IMP PMID:28445457; IBA; ISO; 1 more
- Tmem65 (transmembrane protein 65): involved in, IMP PMID:40200126; IEA; ISO

Identifier: GO:0099093
Synonyms: calcium ion transmembrane export from mitochondrion; mitochondrial calcium release
Parent terms: is a mitochondrial calcium ion transmembrane transport; is a release of sequestered calcium ion into cytosol
